Disease: Schinzel type phocomelia
Species: Mus musculus
Database: Alliance of Genome Resources disease annotations
Description: A syndrome characterized by severe malformations of upper and lower limbs, severely hypoplastic pelvis, and abnormal genitalia that has material basis in homozygous or compound heterozygous mutation in the WNT7A gene on chromosome 3p25.1.
Identifier: DOID:0112181
Synonyms: AARRS; Al-Awadi/Raas-Rothschild/Schinzel phocomelia syndrome; Al-Awadi/Raas-Rothschild syndrome; Al Awadi Syndrome; Al Awadi Teebi Farag syndrome; aplasia/hypoplasia of limbs and pelvis
Parent terms: is a autosomal recessive disease; is a amenorrhea; is a syndrome; is a osteochondrodysplasia; is a Ectromelia
Evidence codes: IEA electronic annotation

Associated genes (1):
- Wnt7a (WNT family member 7A): implicated via orthology, IEA based on WNT7A (Hsa)
